# mitochondrial ATP-gated potassium channel complex

Organism: Xenopus tropicalis
Source: Gene Ontology annotations
Aspect: cellular component
Evidence codes: ISS sequence or structural similarity

A protein-containing complex that is capable of the ATP-dependent diffusion of a potassium ion across the mitochondrial inner membrane.

Genes annotated directly (1):
- abcb8 (ATP binding cassette subfamily B member 8): part of, ISS

Identifier: GO:0062157
Parent terms: is a potassium channel complex
